NONAKA MYOPATHY
Homo sapiens, Enrichr library DisGeNET

Set type: genes associated with a disease
Resource: https://www.disgenet.org

Genes (50):
LIF BACE2 SIRT2 SERPINE1 CYP11A1 SHBG PRRT2 CXCL8 TLR1 SQSTM1 PAK1 DNAJB6 DES NCAM1 MYH6 ACTN2 ADM MAPT ACTR2 PRNP C5AR1 CHST3 RAC1 HNRNPA2B1 TLR6
PDGFRB EGF BACE1 SFRP1 LEP ESR1 PTTG1 CYP17A1 VCP EGFR DAG1 MME MYOT DECR1 ICAM1 ATP7A GNE PRL RENBP ACTA1 CASP3 GSN CAT GNRH1 SST
